# Signaling by TGF-beta Receptor Complex

Organism: Homo sapiens
Source: Harmonizome dataset Reactome Pathways 2024
Set type: pathway
Association: protein-pathway associations from curated pathways
Measurement: association by literature curation

Genes (94):
- CCNC (cyclin C)
- USP9X (ubiquitin specific peptidase 9 X-linked)
- FBN1 (fibrillin 1)
- TGFBR1 (transforming growth factor beta receptor 1)
- LTBP2 (latent transforming growth factor beta binding protein 2)
- CGN (cingulin)
- CCNT2 (cyclin T2)
- TFDP2 (transcription factor Dp-2)
- ARHGEF18 (Rho/Rac guanine nucleotide exchange factor 18)
- NCOR2 (nuclear receptor corepressor 2)
- TGFB3 (transforming growth factor beta 3)
- PPP1CB (protein phosphatase 1 catalytic subunit beta)
- UCHL5 (ubiquitin C-terminal hydrolase L5)
- LTBP4 (latent transforming growth factor beta binding protein 4)
- UBE2D3 (ubiquitin conjugating enzyme E2 D3)
- USP25 (ubiquitin specific peptidase 25)
- TGIF2 (TGFB induced factor homeobox 2)
- ITGA8 (integrin subunit alpha 8)
- XPO1 (exportin 1)
- FKBP1A (FKBP prolyl isomerase 1A)
- RNF111 (ring finger protein 111)
- ATP1B4 (ATPase Na+/K+ transporting family member beta 4)
- COL1A2 (collagen type I alpha 2 chain)
- UBE2M (ubiquitin conjugating enzyme E2 M)
- UBA52 (ubiquitin A-52 residue ribosomal protein fusion product 1)
- LTBP3 (latent transforming growth factor beta binding protein 3)
- NEDD8 (NEDD8 ubiquitin like modifier)
- NCOR1 (nuclear receptor corepressor 1)
- STRAP (serine/threonine kinase receptor associated protein)
- RPS27A (ribosomal protein S27a)
- ITGB1 (integrin subunit beta 1)
- SMAD7 (SMAD family member 7)
- EP300 (EP300 lysine acetyltransferase)
- E2F4 (E2F transcription factor 4)
- ZFYVE9 (zinc finger FYVE-type containing 9)
- MAPK3 (mitogen-activated protein kinase 3)
- CBL (Cbl proto-oncogene)
- SKI (SKI proto-oncogene)
- MAPK1 (mitogen-activated protein kinase 1)
- ITGB5 (integrin subunit beta 5)
- SMAD2 (SMAD family member 2)
- MEN1 (menin 1)
- TGFB2 (transforming growth factor beta 2)
- CDK9 (cyclin dependent kinase 9)
- PARD6A (par-6 family cell polarity regulator alpha)
- ITGAV (integrin subunit alpha V)
- UBC (ubiquitin C)
- SMAD3 (SMAD family member 3)
- PPP1CA (protein phosphatase 1 catalytic subunit alpha)
- ITGB3 (integrin subunit beta 3)
- PMEPA1 (prostate transmembrane protein, androgen induced 1)
- TGFBR3 (transforming growth factor beta receptor 3)
- PARP1 (poly(ADP-ribose) polymerase 1)
- JUNB (JunB proto-oncogene, AP-1 transcription factor subunit)
- BAMBI (BMP and activin membrane bound inhibitor)
- CCNK (cyclin K)
- WWTR1 (WW domain containing transcription regulator 1)
- PPP1R15A (protein phosphatase 1 regulatory subunit 15A)
- PRKCZ (protein kinase C zeta)
- F11R (F11 receptor)
- RBL1 (RB transcriptional corepressor like 1)
- ITGB6 (integrin subunit beta 6)
- ITGB8 (integrin subunit beta 8)
- UBB (ubiquitin B)
- TGFBR2 (transforming growth factor beta receptor 2)
- SERPINE1 (serpin family E member 1)
- CDKN2B (cyclin dependent kinase inhibitor 2B)
- PPP1CC (protein phosphatase 1 catalytic subunit gamma)
- SMURF2 (SMAD specific E3 ubiquitin protein ligase 2)
- SKIL (SKI like proto-oncogene)
- SMURF1 (SMAD specific E3 ubiquitin protein ligase 1)
- FURIN (furin, paired basic amino acid cleaving enzyme)
- STAT1 (signal transducer and activator of transcription 1)
- SP1 (Sp1 transcription factor)
- TFDP1 (transcription factor Dp-1)
- TGFB1 (transforming growth factor beta 1)
- MYC (MYC proto-oncogene, bHLH transcription factor)
- UBE2D1 (ubiquitin conjugating enzyme E2 D1)
- NEDD4L (NEDD4 like E3 ubiquitin protein ligase)
- SNW1 (SNW domain containing 1)
- TGIF1 (TGFB induced factor homeobox 1)
- RHOA (ras homolog family member A)
- LTBP1 (latent transforming growth factor beta binding protein 1)
- PPM1A (protein phosphatase, Mg2+/Mn2+ dependent 1A)
- CDK8 (cyclin dependent kinase 8)
- SMAD4 (SMAD family member 4)
- PARD3 (par-3 family cell polarity regulator)
- STUB1 (STIP1 homology and U-box containing protein 1)
- TRIM33 (tripartite motif containing 33)
- YBX1 (Y-box binding protein 1)
- E2F5 (E2F transcription factor 5)
- MTMR4 (myotubularin related protein 4)
- CCNT1 (cyclin T1)
- HDAC1 (histone deacetylase 1)

Link: https://reactome.org/PathwayBrowser/#/R-HSA-170834
